microRNA: hsa-miR-100
Species: Homo sapiens
Database: miRecords validated targets

Validated targets (4):
- RPTOR (regulatory associated protein of MTOR complex 1): PMID 20484036
- FGFR3 (fibroblast growth factor receptor 3): PMID 19843843
- PLK1 (polo like kinase 1): PMID 19739117
- IGF-IR: PMID 20484036
